Organism: Schizosaccharomyces pombe
Source: PomBase single-locus phenotype annotations

Genes whose perturbation gives this phenotype (10):
- asf1 (histone H3-H4 chaperone Asf1): asf1-33 (amino_acid_mutation, Not assayed or wild type, gel electrophoresis) PMID:31584934
- elg1 (DNA replication factor C complex subunit Elg1): elg1delta (deletion, reporter gene assay) PMID:31149897
- exo1 (exonuclease I Exo1): exo1delta (deletion, reporter gene assay) PMID:28586299
- fml1 (ATP-dependent 3' to 5' DNA helicase): fml1delta (deletion, reporter gene assay) PMID:28586299
- hht2 (histone H3 h3.2): hht2-H113D (amino_acid_mutation, Knockdown, gel electrophoresis) PMID:31584934
- mus81 (Holliday junction resolvase subunit Mus81): mus81delta (deletion, reporter gene assay) PMID:28586299
- pcf1 (histone H3-H4 chaperone, CAF assembly factor (CAF-1) complex subunit A Pcf1): pcf1delta (deletion, gel electrophoresis) PMID:31584934
- pcf2 (CAF assembly factor complex subunit B Pcf2): pcf2delta (deletion, reporter gene assay) PMID:30667359
- pcf3 (CAF assembly factor complex subunit B Pcf3): pcf3delta (deletion, reporter gene assay) PMID:30667359
- pfh1 (DNA repair and recombination protein): pfh1-mt* (fusion_or_chimera, Knockdown, reporter gene assay) PMID:30667359

Further genes annotated to more specific terms (2):
mto1, rad51

Phenotype: decreased DNA recombination at mitotic DNA replication fork barriers
A cellular process phenotype in which the frequency of DNA recombination at replication fork barriers is decreased.
Identifier: FYPO:0006920
Synonyms: decreased DNA recombination at mitotic DNA replication fork barriers during vegetative growth; decreased recombination at mitotic DNA replication fork barriers; reduced DNA recombination at mitotic DNA replication fork barriers
Parent terms: is a abnormal DNA recombination during vegetative growth
Child terms with annotated genes: decreased gene conversion at mitotic DNA replication fork barriers (2)
